Organism: Rattus norvegicus
Source: Gene Ontology annotations
Aspect: biological process
Evidence codes: IBA biological aspect of ancestor; ISO sequence orthology

Genes annotated directly (4):
- Elob (elongin B): involved in, IBA; ISO
- Elobl9 (elongin B like 9): involved in, IBA
- ENSRNOG00000066836: involved in, IBA
- LOC134480734 (elongin-B-like): involved in, IBA

Genes annotated directly: involved in, ISO (4):
- Eloc (elongin C)
- Oip5-as1 (OIP5 antisense RNA 1)
- Tent2 (terminal nucleotidyltransferase 2)
- Zswim8 (zinc finger, SWIM-type containing 8)

GO term: target-directed miRNA degradation
The process in which a miRNA is targeted for degradation by a non-coding RNA or mRNA. The binding of an RNA to a target miRNA within a RISC complex results in either ubiquitin-mediated degradation of AGO protein or the displacement of the 3' end of the miRNA, exposing it to nucleases.
Identifier: GO:0140958
Synonyms: target-directed microRNA degradation; TDMD
Parent terms: is a miRNA catabolic process; is a post-transcriptional gene silencing; is a negative regulation of miRNA-mediated gene silencing
